Organism: Mus musculus
Source: CellMarker 2.0
Tissue: Brain
Condition: normal

Marker genes (9):
- Pf4 (platelet factor 4): experiment (PMID 30679343)
- Ms4a7 (membrane-spanning 4-domains, subfamily A, member 7): experiment (PMID 30679343)
- Fcrl2 (Fc receptor like 2): experiment (PMID 30679343)
- Cbr2 (carbonyl reductase 2): experiment (PMID 30679343)
- Mrc1 (mannose receptor, C type 1): experiment (PMID 30679343)
- Siglec1 (sialic acid binding Ig-like lectin 1, sialoadhesin): experiment (PMID 30679343)
- Lyve1 (lymphatic vessel endothelial hyaluronan receptor 1): experiment (PMID 30679343)
- Cd163 (CD163 antigen): experiment (PMID 30679343)
- Stab1 (stabilin 1): experiment (PMID 30679343)

Cell type: Central nervous system-associated macrophage, Brain
Papers: Single-cell profiling identifies myeloid cell subsets with distinct fates during neuroinflammation. Science (New York, N.Y.) 2019 (PMID 30679343)
